Organism: Danio rerio
Source: FishEnrichr library GO Biological Process GeneRIF
Set type: genes linked to the term through PubMed papers that mention both

Genes (10):
- 192346
- ca15b (carbonic anhydrase 15b)
- elocb (elongin C paralog b)
- esr1 (estrogen receptor 1)
- esr2b (estrogen receptor 2b)
- her1 (hairy-related 1)
- her7 (hairy and enhancer of split related-7)
- slc7a6os (solute carrier family 7 member 6 opposite strand)
- tbp (TATA box binding protein)
- znf143b (zinc finger protein 143b)

Set: mRNA transcription by RNA polymerase II (GO:0042789)
